Organism: Mus musculus
Source: Alliance of Genome Resources disease annotations
Evidence codes: IEA electronic annotation

Associated genes (1):
- Pomgnt1 (protein O-linked mannose beta 1,2-N-acetylglucosaminyltransferase): implicated via orthology, IEA based on POMGNT1 (Hsa)

Disease: muscular dystrophy-dystroglycanopathy type B3
A muscular dystrophy-dystroglycanopathy type B that has material basis in homozygous or compound heterozygous mutation in the POMGNT1 gene on chromosome 1p34.1.
Identifier: DOID:0112378
Synonyms: congenital muscular dystrophy-dystroglycanopathy with impaired intellectual development, type B3; congenital muscular dystrophy, POMGNT1-related; MDDGB3; MUSCULAR DYSTROPHY-DYSTROGLYCANOPATHY (CONGENITAL WITH INTELLECTUAL DISABILITY), TYPE B3; Muscular Dystrophy-Dystroglycanopathy (congenital with mental retardation), Type B, 3
Parent terms: is a autosomal recessive disease; is a muscular dystrophy-dystroglycanopathy type B; is a intellectual disability
